Organism: Saccharomyces cerevisiae S288C
Source: Saccharomyces Genome Database phenotype annotations

Genes whose perturbation gives this phenotype (2):
- THR4 (threonine synthase THR4): null, classical genetics PMID:20305002
- THR1 (homoserine kinase): null, classical genetics PMID:20305002

Phenotype: auxotrophy (L-threonine)
Parent terms: is a auxotrophy
